GO term: actin filament network formation
Species: Canis lupus familiaris
Database: Gene Ontology annotations
Description: The assembly of a network of actin filaments; actin filaments on different axes and with differing orientations are crosslinked together to form a mesh of filaments.
Identifier: GO:0051639
Synonyms: actin gel biosynthesis; actin gel formation
Parent terms: is a actin filament organization
Aspect: biological process
Evidence codes: IBA biological aspect of ancestor; IEA electronic annotation

Genes annotated directly: involved in, IBA; IEA (4):
COBL SPIRE2 SPIRE1 PLS1

Genes annotated directly: involved in, IEA (4):
CARMIL1 ILK LCP1 PLS3
